GO term: heme A synthase activity
Species: Mus musculus
Database: Gene Ontology annotations
Description: Catalysis of the reaction: Fe(II)-heme o + 2 acceptor + H2O = Fe(II)-heme a + 2 acceptor-H2. The conversion of heme o to heme a occcurs by two successive hydroxylations of the methyl group at C8 using water as the oxygen source. The first hydroxylation forms heme i, the second hydroxylation results in an unstable dihydroxymethyl group, which spontaneously dehydrates, resulting in the formyl group of heme A.
Identifier: GO:0120547
Parent terms: is a oxidoreductase activity, acting on CH or CH2 groups
Aspect: molecular function
Evidence codes: IBA biological aspect of ancestor; IEA electronic annotation; ISS sequence or structural similarity

Genes annotated directly (1):
- Cox15 (cytochrome c oxidase assembly protein 15): enables, IEA; ISS; IBA
